Transcription factor: TP53 (tumor protein p53)
Species: Homo sapiens
Database: TransmiR v3, literature

Activated microRNAs (59):
- hsa-mir-106a: PMID 24256616
- hsa-mir-15a: feedback loop; PMID 21205967
- hsa-mir-125a: feedback loop; A549, ChIP, Luciferase reporter assay; PMID 26389681, 29133857
- hsa-mir-506: PMID 24469051
- hsa-mir-145: PMID 19202062, 20351064, 22936352, 27626692
- hsa-mir-30c: MCF-7;HEK-293T, ChIP, Luciferase reporter assay; PMID 31511498
- hsa-mir-34a: feedback loop; ARPE-19, ChIP; PMID 17656095, 18755897, 18818704, 18834855, 19167416, 19221490, 20170545, 20386864, 20883704, 21909380, 22020437, 22844244 and 2 more
- hsa-mir-200b: PMID 21518799
- hsa-mir-381: PMID 26320179
- hsa-mir-429: PMID 21518799
- hsa-mir-16-1: feedback loop; PMID 21205967
- hsa-mir-149: PMID 27216701
- hsa-mir-3661: PMID 26886852
- hsa-mir-655: PMID 26320179
- hsa-mir-30a: HCT116, ChIP; A549;H460, ChIP, Luciferase reporter assay; PMID 29666469, 31124131
- hsa-mir-3647: ChIP, Luciferase reporter assay; PMID 31436390
- hsa-mir-34b: PMID 17656095, 17823410, 19221490, 21205967, 22020437, 22844244
- hsa-mir-184: PMID 26886852
- hsa-mir-519d: DU145;HEK-293T, ChIP; PMID 22262409, 34799723
- hsa-mir-513a-1: HepG2, ChIP; PMID 32905825
- hsa-mir-133a-1: OVCAR-3;SKOV-3, EMSA, ChIP; HONE1;SUNE1, ChIP, EMSA; PMID 33788346, 30944308
- hsa-mir-605: feedback loop; PMID 27216701
- hsa-mir-193b: PMID 24149576
- hsa-mir-1246: B cells, ChIP, Luciferase reporter assay; PMID 22751441, 27216701, 36165173
- hsa-mir-151a: feedback loop; PMID 24256616
- hsa-mir-16-2: feedback loop; PMID 21205967
- hsa-mir-30-2-1: HCT116, ChIP; PMID 29666469
- hsa-mir-26a: PMID 16609010
- hsa-mir-300: feedback loop; PMID 26320179
- hsa-mir-9-2: feedback loop; PMID 26886852
- hsa-mir-1206: PMID 24256616
- hsa-mir-22: feedback loop; PMID 24449575, 27216701
- hsa-mir-215: PMID 19074876, 19074875
- hsa-mir-124: PMID 25915824
- hsa-mir-198: PMID 24256616
- hsa-mir-1204: PMID 27216701, 24256616
- hsa-mir-141: PMID 21518799
- hsa-mir-15b: PMID 21205967
- hsa-mir-23b: A549, ChIP, Luciferase reporter assay; PMID 24256616, 27216701, 29133857
- hsa-mir-127: PMID 23762330
- hsa-mir-200c: PMID 21336307, 21518799
- hsa-mir-29: PMID 21522133
- hsa-mir-200a: feedback loop; PMID 21518799
- hsa-mir-202: PMID 24256616
- hsa-mir-10b: feedback loop; PMID 24256616
- hsa-mir-191: PMID 24256616
- hsa-mir-192: A549;H1975, ChIP, Luciferase reporter assay; PMID 19074875, 19074876, 19088023, 21518799, 22264233, 33425490
- hsa-mir-221: PMID 24256616
- hsa-mir-30-1-1: HCT116, ChIP; PMID 29666469
- hsa-mir-205: PMID 27216701
- hsa-mir-320: PMID 24256616
- hsa-mir-34c: PMID 17656095, 17823410, 19221490, 20170545, 21205967, 22020437, 26886852, 22844244
- hsa-mir-193a: A549;HEK-293T, ChIP, Luciferase reporter assay; PMID 31205511
- hsa-mir-107: feedback loop; PMID 20833636, 20308559
- hsa-mir-181a: HepG2, ChIP, ChIP-seq; PMID 30414976
- hsa-mir-139: PMID 28119089
- hsa-mir-365: PMID 24149576
- hsa-mir-142: PMID 25907832
- hsa-mir-1323: PMID 26886852

Repressed microRNAs (28):
- hsa-mir-100: PMID 25757558
- hsa-mir-125b: PMID 20170545
- hsa-mir-1275: PMID 26886852
- hsa-mir-1277: PMID 26886852
- hsa-mir-146a: PMID 25757558
- hsa-mir-150: feedback loop; PMID 25757558
- hsa-mir-18a: PMID 19696742
- hsa-mir-196a-1: PMID 26886852
- hsa-mir-19a: feedback loop; PMID 19696742
- hsa-mir-19b-1: feedback loop; PMID 19696742
- hsa-mir-20a: PMID 19696742
- hsa-mir-210: PMID 26886852
- hsa-mir-222: PMID 26886852
- hsa-mir-224: PMID 23474441
- hsa-mir-27a: feedback loop; PMID 26886852
- hsa-mir-27b: feedback loop; PMID 26886852
- hsa-mir-29a: PMID 26886852
- hsa-mir-29b-1: subconjunctival fibroblasts, ChIP, Luciferase reporter assay; PMID 38051266
- hsa-mir-3662: PMID 26886852
- hsa-mir-3682: T24;HEK-293T, ChIP, Luciferase reporter assay; PMID 34270461
- hsa-mir-424: HEK-293T, Luciferase reporter assay; PMID 38439876
- hsa-mir-4521: PMID 26886852
- hsa-mir-499: PMID 21186368
- hsa-mir-502: PMID 27216701
- hsa-mir-504: feedback loop; PMID 27994142
- hsa-mir-590: PMID 26886852
- hsa-mir-7-1: PMID 26886852
- hsa-mir-92a-1: PMID 19696742

microRNAs reported both ways (3):
- hsa-mir-148a: PMID 23321675, 26886852
- hsa-mir-17: HepG2, ChIP, ChIP-seq; PMID 19696742, 30414976
- hsa-mir-155: feedback loop; HK-2, ChIP; PMID 20170545, 29848325

Regulated microRNAs, direction not stated (2):
- hsa-mir-143: PMID 20351064
- hsa-mir-194: PMID 22264233
